protein polyubiquitination
Candidozyma auris, Gene Ontology annotations

Addition of multiple ubiquitin groups to a protein, forming a ubiquitin chain.

Identifier: GO:0000209
Synonyms: protein polyubiquitinylation; protein polyubiquitylation
Parent terms: is a protein ubiquitination
Aspect: biological process
Evidence codes: IEA electronic annotation

Genes annotated directly (2):
- B9J08_001914: acts upstream of or within, IEA
- B9J08_005506: acts upstream of or within, IEA
